# hsa-miR-4267

Organism: Homo sapiens
Source: Harmonizome dataset TargetScan Predicted Conserved microRNA Targets
Set type: microRNA
Association: target gene-microRNA associations predicted using conserved miRNA seed sequences
Measurement: association by computational motif search

Genes (434):
SEPTIN6, TMEM123, ARMCX5-GPRASP2, TCF19, NCBP2, TMEM219, IL27RA, MMGT1, KLF12, PCDH20, SLC1A4, PSRC1, CCDC178, GPRASP2, CECR2, MINDY2, SKIDA1, NSD3, KIAA1191, NXF1, TWIST1, LAIR1, COMMD3, LYRM4, APOBEC2,
CORO2A, CSPG4, ZCCHC17, PTPRO, IST1, CD28, FOXI1, HSF5, KLRG2, ACSL5, RREB1, RASL12, BTG2, PNP, TMEM86A, IREB2, HTR6, ARPIN, LIMK1, APOOL, GPATCH4, RAB15, ASIC1, NEDD9, ANK1,
XPO5, CHRNG, DNAJA4, ROM1, SLC6A16, SCUBE2, N4BP2, CAPN6, CXCL9, EI24, CHAC1, UNC5A, ZNF609, ZMYND11, PITPNM3, SESN2, ABCA13, PTPN3, ZSCAN23, UCK2, TRA2B, NFASC, TXNL4B, ELF4, PLA2G4C,
RAB43, CRLS1, ADCYAP1R1, ISY1-RAB43, RGS16, SNAP29, HOOK3, AFF1, SUV39H1, ZNF827, ZZEF1, NFIA, FCRL4, CDAN1, CNR1, VAMP1, B3GNT6, ZBTB8A, CXCR1, MIP, DHTKD1, PCDH1, RNF121, RANBP10, PLCXD3,
NR1D1, NECTIN4, SRPK2, FCHSD1, PLEKHM1, MOCS1, PHF13, C15orf32, SPPL3, SHC1, MDGA2, SEMA6A, CCDC69, PACSIN2, RCVRN, FOS, EMC3, MED22, SEC24C, CAMK2A, SHB, UBE2D3, ECE1, GDPD5, CISH,
FOSL1, ANKRD23, SPRY3, FANCG, RBMS1, SVOP, PALD1, ABR, SNX27, SYNCRIP, IQCC, ACAP2, CYLD, KBTBD13, RAPGEF2, ARHGAP31, PPP1R3F, SLC39A10, CEP44, ZEB2, KCNH8, KDM2A, CIPC, ITGA10, PACSIN1,
VCP, MSTO1, RARA, SOX4, PSD, SCRN2, MALT1, ACTN2, CHRNE, TOMM34, ZNF746, NXPE3, TMEM164, ALDH1A2, ARHGEF15, NEDD4L, CAMSAP3, DCAF10, ZC3H18, ADCY6, SH2B3, LMAN1, FAM219B, LZTS3, TRIM41,
PARP8, USH1G, RALGPS2, CD44, MTMR3, TBX5, POGZ, ZNF423, TRIM68, EPB41L1, RNF44, STK4, FOXJ3, GIT1, SMURF1, POLR2F, WNT7B, ATP1B3, LASP1, ADAMTS15, STK32B, VMA21, ARC, BCL2L1, CISD3,
EHMT2, YPEL1, CCDC120, PPP1CA, DNPEP, RTF1, IRX6, MAP2K4, SMIM21, POR, KLF11, KCNH5, B3GALNT2, RBFOX2, CLDN2, IQSEC2, ARTN, LIMD2, NICN1, SAMD12, WDR26, GLYR1, LYSMD1, LIPG, AQP11,
LENG8, STIP1, LOC100506422, FOSB, DOK4, ZFHX4, PI4K2A, ATXN7, PDP2, GOLGA2, MEGF9, FGF7, PHYHIP, APOC3, NUAK1, METTL1, PPP6R2, KLHL42, TMUB2, ESYT1, DNAJA2, CAMKV, XYLT2, S1PR2, GPD1,
PIK3R3, PAPOLB, UBAP1, H1-0, ARHGAP1, PPIA, SRC, AMDHD2, SLC25A25, FOXP4, ARF1, FBXL14, ELFN2, CHRDL1, ALAD, MB21D2, RBM12, BMPR2, MEF2C, GARRE1, MYD88, PPP1R9B, HOXB5, ATP8B2, THRA,
SLC12A5, MAT2A, BEST3, PIK3C2B, RPS19BP1, TOR1AIP2, CYGB, SZRD1, SLC2A1, TEX19, BRD2, FRMPD4, ABCF2, CLDN4, B4GALT3, OVOL1, ARFIP2, PHF21A, MEF2A, BTBD7, DDI2, GDF11, TAB3, NFAT5, VPS37D,
HMGN2, WDR82, TENT5C, ITGA5, ZSWIM5, BRPF1, STK35, CALU, TRAF3, TET3, ASB12, KY, BOK, ANKFY1, DCAF7, EFNB1, SLC25A22, PRR12, ZC3H4, FAM133B, B3GAT3, DGKI, SP7, SPRYD3, FBXL15,
SUSD6, INO80D, ALPK3, UTP25, SBK1, FAM53C, CPLX3, GLIS2, SMG1, MOB3B, LBX1, MYCBP, CCDC184, UBALD1, CD248, ONECUT2, SYT12, CIB1, PEX26, ELMO2, MAP3K9, UBN1, C5orf24, TMEM121B, RUNX1,
FBXO40, PISD, CORO6, ADAMTS10, GRAMD1A, PPP1R37, CTDSPL, LRRK1, MAP3K2, DGKZ, MARK4, NAV1, RIMKLA, RAVER1, CNBP, ABHD15, ATXN7L1, SLC1A2, WDR37, TRABD2B, MARK2, BNC2, VAT1, ATP1A2, NOL9,
LMOD1, FGF5, MIGA2, MYSM1, NANOS1, ZBTB47, GSK3B, PDGFRB, ZYG11B, KLF16, KLF13, APH1B, WWP2, JUND, MAFF, SRSF1, VAPA, RUBCN, CTNNBIP1, FAM131B, RNF169, RPP30, RICTOR, TTPAL, C22orf46P,
LRRC4, SHISA6, MED29, ARK2C, TSPYL5, NGFR, JUNB, KSR2, SOCS7, SOX11, PARVA, CACNG2, MTHFR, FOXK2, DCX, EIF4EBP2, MAP3K13, NSD1, VPS53, EEIG1, TEAD1, TMEM178B, DAGLA, SCRT2, PTGIS,
RBM8A, PLEKHM3, PTPN14, MAP3K3, TBC1D2B, NXPH3, NECTIN1, CYB561D1, PPP1R16B

Link: http://www.targetscan.org/cgi-bin/targetscan/vert_70/targetscan.cgi?mirg=hsa-miR-4267
